microRNA set: negative regulation of neuron migration (GO:2001223)
Species: Mus musculus
Database: miEAA, GO Annotations indirect mature

microRNAs (38):
mmu-miR-125a-5p mmu-miR-34b-5p mmu-miR-29b-3p mmu-miR-3473c mmu-miR-205-5p mmu-miR-15a-5p mmu-miR-329-3p mmu-let-7e-5p mmu-miR-93-5p mmu-miR-125b-5p mmu-miR-29a-3p mmu-miR-344-3p mmu-miR-466i-3p mmu-miR-340-5p mmu-miR-466q mmu-miR-467f mmu-miR-1192 mmu-miR-466o-3p mmu-miR-106a-5p mmu-miR-181a-5p mmu-miR-155-5p mmu-miR-669f-3p mmu-miR-106b-5p mmu-miR-223-3p mmu-miR-541-5p
mmu-miR-495-3p mmu-miR-466m-3p mmu-miR-124-3p mmu-miR-669c-3p mmu-miR-709 mmu-miR-20a-5p mmu-miR-324-3p mmu-let-7b-5p mmu-miR-362-3p mmu-miR-362-5p mmu-miR-376b-3p mmu-miR-17-5p mmu-miR-466f-3p
